PMC7668098-pnas.2011884117.sd12.xlsx-upregulated DE genes-Glu And GABA Ch-up-DE Genes
Homo sapiens, Enrichr library Rummagene signatures

Study: PMC7668098
Set type: gene sets mined from supplementary tables of open-access papers
Resource: https://rummagene.com/

Labelled up (182):
ANP32E, ZCCHC12, MYL12B, ACRBP, PTMA, PDHA1, FCGBP, NUCKS1, GSPT1, DNAJC15, LRIG2, ARHGAP35, DBP, ARL1, CILP, LYSMD2, NR5A1, PPP1R1A, IFIT1B, PGM5, NREP, OTULINL, GNG2, MAP1B, EIF3C,
PINX1, CD96, COPS7A, SCART1, BDH2, NCBP2, CLCN1, SPAG7, LCN2, BMERB1, RAB40B, MAOB, VPS25, CHMP4BP1, FTO, RTL8C, PURA, NOG, BASP1, TGM3, NOMO3, OCM, NEFM, RAB1A, XKR9,
MYL12A, ST6GALNAC3, PTMS, GSTO1, ZSWIM9, FLNC, PAFAH1B2, SNAP25, MEGF6, PIK3R3, SIRPB1, CCDC6, DZIP1L, H1-0, SH2B2, PCMT1, MAPK8IP2, PPL, DCT, DRAXIN, SERP2, RTL8B, YARS1, CHMP4B, RAB6B,
USP27X, SIRPG, EIF4A3, IFIT1, CYCS, TMX4, CALN1, CECR2, VPS26A, ZCCHC18, B4GALT5, LDHA, RAB40A, BRF1, TSPYL4, CAMK1G, EDIL3, SLC6A13, SYT2, SMIM10L2A, RNF168, CCDC81, NDUFB5, NAALADL1, PNMA8A,
CCDC110, RCAN1, HYOU1, SMIM10L2B, RAB3C, CLIP3, GOLGA7B, PTGDR, TAF13, RAB21, GANC, MKRN2OS, NCBP2L, RAB40AL, CCDC32, SKAP2, KCNA4, NDUFB9, NUDT4, LRFN5, MRPS27, CPLANE2, RAB10, CD300A, MT-CO1,
RTL8A, MEIG1, COG3, CCDC150, NOMO2, IK, ATP6V1C2, SYCP2L, HMCES, UPK3B, HSF2BP, EMX1, ASAH2, SERF2, TSPAN4, NOMO1, BRD9, OAS1, EIF3CL, OCM2, CATSPERT, NDUFAF5, GLDN, KANK1, CLEC2D,
DGUOK, NAP1L3, CALM2, SPAG17, MT-ND1, FAM181B, GHITM, UBE2I, PYGL, VAPB, EIF1AX, SEM1, NIBAN1, SOX2, CRYZ, TRIM52, ARHGAP19, SPRY3, KBTBD11, RIBC2, LMO4, DTX2, PKNOX1, PEA15, RCAN2,
TSN, TCEAL8, IER5, SYT17, EIF1AY, RAB32, SMIM10
